MicroRNA MIR28/151 family
Homo sapiens, HGNC gene groups

References: PMID:21436881, PMID:20445018.

Identifier: HGNC group 1803
Parent terms: subgroup of MicroRNAs (MIR)

Members (3):
- MIR151A (microRNA 151a)
- MIR151B (microRNA 151b)
- MIR28 (microRNA 28)
